Organism: Mus musculus
Source: miEAA, miRWalk GO mature

microRNAs (4):
- mmu-miR-363-3p
- mmu-miR-34a-5p
- mmu-miR-1a-3p
- mmu-miR-146a-5p

microRNA set: GO0003219 cardiac right ventricle formation
